ALX3 (ALX homeobox 3)
Homo sapiens, ChEA3 tissue library, muscle

Content: genes co-expressed with the factor in samples of this tissue

Co-expressed genes (300):
GS1-259H13.13, E2F4, RP11-763B22.3, MIPEPP3, RP11-81A22.5, SULT1A3, CSPG4P5, RP11-369J21.13, AC005779.2, TDH, VPS11, ENPP7P3, DEFB109D, RNASE7, RP3-465N24.5, RP4-614O4.11, PPP1R2P1, PFN1P3, UOX, AC090958.5, CPLX3, RP11-15B24.3, RP11-343C2.7, GS1-600G8.4, GLUD1P6,
KRTAP5-2, LMAN1L, REG3A, RNASE2, CEACAM20, AC025263.3, IGHE, RP11-77K12.5, ACR, AC004381.8, RPSAP41, RP5-937E21.8, OR7E101P, GIMD1, TMEM247, RP11-795F19.5, SIGLEC22P, RP11-1223D19.2, RP11-204M4.2, RNF2P1, AGAP10P, RP11-343C2.9, RP11-73B2.6, MRPL35P3, SFTA2,
RP11-141C7.5, SMIM2, RP11-697N18.3, ZBTB45P1, SMURF2P1, CYP4F2, FAM25BP, CTD-2285G11.1, IFITM4P, C11orf97, RP11-848G14.2, RP11-505K9.4, CLEC20A, RP11-106M3.2, AC144568.4, FAM25A, C3orf85, ESRRAP2, SAA2-SAA4, RP11-262H14.11, HCG22, RP11-586K12.13, RP11-433C9.3, PDZK1P1, RP11-55J15.2,
TEX21P, RP11-475I24.9, CELF6, RP11-322N21.2, RP11-403I13.4, RP11-402G3.5, WHR1B, RP11-508N22.9, RP11-403P17.5, DEFB109B, HSFY2, ANTXRLP1, RP11-382B18.5, PSPC1P1, FAM187B2P, CYP4A26P, MS4A15, RP11-96L14.7, OOSP1, AC007389.1, AL365273.1, IMPA1P1, NME2P1, RP11-1221G12.2, PPP1R2P6,
RP11-50E11.2, CYP4F25P, TRIM26BP, ANTXRL, RP11-322E11.6, XX-FW81066F1.2, RP11-119D9.4, RP11-69H7.2, AC010547.9, TCL1B, GJB4, PGBD4P3, RNF186, MUC22, SPDYE18, ANKRD62P1, AC018804.6, RAB40AL, MT1X, OR5H5P, CTD-2547E10.6, RP11-213G2.1, CTD-2313N18.7, XXBAC-BPG32J3.20, NOL12,
RP11-23J9.7, HSD3B1, ATE1OSP, HLA-DRB6, RP11-248C1.3, CALHM6, LA16C-306E5.2, DEFB131A, RP11-131M6.1, RP11-104G3.2, PRSS2, YTHDF3, PFN1P4, ABHD16A, OR6E1P, ZFP92, ACMSD, CTC-479C5.6, RP11-145E5.5, ATXN3L, TMEM61, PPP1R2P2, UBE2Q2P6, RNASE3, STRIP1,
SIGLEC6, TMEM265, PARP4P3, SRD5A2, AC003958.1, KRT41P, KCNE2, RPS21P4, RP11-182J1.14, RP11-844P9.2, GLUD1P3, RNY4P13, SPTLC1P1, POLDIP2, CDIPTOSP, RP11-1223D19.1, AGAP13P, TMED6, PPP1R2, CHST4, AGAP7P, BP-2171C21.2, RP11-335G20.7, GRAMD4P2, SNX18P2,
AC009120.3, EEF1DP2, ULK4P2, H3P4, RP11-192N10.2, NUPR2, ENPP7P4, FKBP4, GOLGA8M, OR5BT1P, RP11-885B4.2, RAB44, RP11-403I13.9, SNX18P26, CCDC196, LINC00674, C3orf86P, PIK3R6, RP11-108M9.5, NBPF5P, RP11-294C11.9, ALPP, MICE, UBE2Q2P16, PRSS51,
RP11-553K23.2, OR4A40P, ABCB1, PTCHD3P1, RP11-84A14.6, OR4N2, RP11-303G3.6, SERHL2, AP002884.2, CTD-2666L21.1, OVCA2, AC090774.2, HCG27, AC016582.2, RP11-746M1.8, RP11-346J10.2, RP11-10K17.3, PGA5, RP11-440I14.4, OR5BK1P, MGAM2, RP11-474N8.9, XXBAC-BPG181B23.6, PKD1L3, CSPG4P3Y,
CSPG4P4Y, RP11-551L14.8, C20orf204, TRGV3, RP11-113K21.3, CD99P1, CFAP99, RP11-402G3.3, RP11-529I21.2, FAM74A3, CCL27, HLA-J, KRT18P12, ACSM4, CYP2G1P, RP11-119F19.4, NUP210P3, OR8T1P, NRN1L, SCAMP1, TP53TG3D, RP11-236F9.2, LILRA3, NR2E3, RP11-23J9.6,
TSSK1A, AC131097.4, AC243587.1, HMGN2P5, AC027682.1, RP11-392E22.5, RP11-274B21.13, TRDC, RP11-723O4.3, RP11-453E17.3, GJA9, MISFA, AC005255.5, RP13-644M16.4, GPR146, HNRNPCP2, FRG2KP, TPTE2P3, TRGV4, RP11-6L6.2, KIF28P, PGA4, SAPCD1, FCGR1A, MANEAL,
IDSP1, ENDOU, RP11-495P10.10, PAIP2, RP11-741G21.1, MOXD2P, DEFB109A, AC213203.1, AC092835.2, RP11-702H23.2, RP11-727A23.1, GPR79P, RP11-672F9.1, RP11-157L3.6, GFER, LMO7DN, RIOX1, RP11-407P15.1, DPPA2P4, REP15, DUXAP8, AP000347.4, TMEM139, OR2C3, AC073135.8
